Organism: Bos taurus
Source: Gene Ontology annotations
Aspect: molecular function
Evidence codes: IBA biological aspect of ancestor; IEA electronic annotation; ISS sequence or structural similarity

Genes annotated directly (3):
- AQP1 (aquaporin 1): enables, ISS; IBA
- AQP2 (aquaporin 2): enables, IEA
- A0AAF6YHR7: enables, IEA

Further genes annotated to more specific terms (3):
AQP3, AQP7, AQP9

GO term: glycerol transmembrane transporter activity
Enables the transfer of glycerol from one side of a membrane to the other. Glycerol is 1,2,3-propanetriol, a sweet, hygroscopic, viscous liquid, widely distributed in nature as a constituent of many lipids.
Identifier: GO:0015168
Parent terms: is a carbohydrate transmembrane transporter activity; is a polyol transmembrane transporter activity
Child terms with annotated genes: glycerol channel activity (3)
